Organism: Homo sapiens
Source: TFLink, small- and large-scale evidence (part 5 of 5)

Targets, continued:
TTC23L, CCDC127, TBCB, HDGFL1, MFSD12, METTL1, SSU72, HABP2, IGKV2-30, NAE1, PTGES2, CEP104, CCDC15, OR2AP1, TRUB2, IRX5, CDK16, CYP21A2, MED7, IGSF21, WDR5, CALR3, TMEM100, MPZL1, HOXA11,
ATF2, PLRG1, MYL12B, HOXC5, COPZ2, TSPAN15, MED9, INHBB, KRT20, SET, HDAC4, KLC4, SPRED2, CRP, PRMT9, JOSD1, BCAS4, SAA2-SAA4, SLC7A7, SLC45A3, UBA1, SERTM1, CCR2, UGT1A7, SOCS7,
SRA1, IMMT, TBL2, ZFAT, HTR5A, SDSL, FRAT2, C6orf62, SYN3, BATF, LANCL2, PTER, B3GALT6, UGT2B4, IFT38, RUMY1, ATM, HECTD4, NFAM1, SVOP, OCSTAMP, UBE2Q2, ATP6V0C, WT1, KCNU1,
MAGEF1, ASCL2, ACOX1, CDH2, FRRS1, KRT84, RSF1, PITX3, TLCD4-RWDD3, KDF1, KLK11, ATAD3C, CD37, CFAP298-TCP10L, SLC6A12, STEEP1, TRIM56, TIGD7, ATP2B4, KATNA1, ESAM, FEZ1, IFI30, ANK1, WAS,
RIOX2, PHLPP2, HOXC6, S100A9, ADGRE1, TBC1D32, ZFYVE27, TSPAN12, EXOSC2, BLCAP, DDX56, KLRC3, ATMIN, HOXD3, STRA6, MAPK8, SLC22A25, SLC39A6, TGFB3, SEH1L, FZD5, TRAJ3, RERGL, CCNY, COL4A3,
XPO1, GPSM3, CEP70, RNF4, SYCE1L, CYFIP2, CRHR1, CYP1A1, ARPP21, CPE, SEC16A, PEX26, POLR1B, TRIP11, NARS1, VPS52, PAWR, DHFR2, ITK, LRRC53, CELF6, ROR1, H1-5, NCOR2, CACNB2,
LIMS2, ODAD4, ARL2-SNX15, CD28, ADAM17, C6orf141, TMED8, ZNF423, BUD13, LRRC41, AKT1, ASIC2, VTN, DMAC2, PANX2, POMK, DHX8, TTC7B, PLA1A, MBIP, SLC25A1, CA1, PDCD1LG2, IKZF3, CFAP97D2,
VMO1, CNOT6, MYH7B, JAK2, PIR, GATB, GCNT3, ZCCHC3, ZNF624, FGFR3, MYO10, S100A4, DRAM2, MMP9, AGO1, SNX7, DNM1L, SMC2, HEMGN, GABBR1, RNF122, ABHD17C, ZNF532, F2RL3, MOB1B,
ADSS1, MED21, ICA1, DCXR, STRADB, AIMP2, ZBTB32, SFSWAP, HS3ST1, YIPF5, MYO1D, KRT16, SLC37A3, SNRPA, FBXW7, LGALS3, SNX31, ZBTB10, MRPS34, C19orf53, RAB3B, CEP68, EME2, EPM2A, H3-3A,
TMEM62, ACE2, IL21R, RPH3AL, IL16, ARMH3, KATNB1, OTUD1, RPLP1, PDE6B, SFTPB, NEK7, COPS7B, RCC2, DBF4B, PALB2, CYB5D1, GPAT4, FYN, SLC25A21, DUSP1, DRC4, DTNBP1, ITPR1, XAF1,
TIGD5, FANCA, ATXN3, TTC9C, GBA2, CMAS, ANG, MADCAM1, RPL22L1, CMSS1, NSUN6, YBX1, CXorf38, GOLIM4, PDE3A, AIRIM, AUP1, MPV17L2, CDC42EP2, RPS19BP1, TEX48, CAPZA3, CD24, UGT2B11, PHPT1,
PILRB, CCDC107, CAMLG, DOLPP1, MSL3, PDLIM2, ARRDC2, TRMT1L, EIF5, PER3, TMEM92, CACNG4, HOXD10, RFXANK, PIAS3, TGFBR1, SLC12A4, FXYD2, USP4, PRMT2, C19orf38, ABCD4, FAM149B1, ZNF629, DOCK9,
FAM181A, TBC1D22A, ZNF90, KCTD12, SKIC8, H2AC6, CCDC180, ZNF382, TRIM33, RRAGC, CST1, MARCHF5, PBDC1, SLC2A1, TNFSF18, RTP3, NTN1, ADPRS, SLX4, TENM4, FAT1, CSNK1D, POC1B-GALNT4, CLDND1, ZFP37,
DDX39B, CHI3L2, EFNA2, MINDY3, MRPS7, SLC22A3, ACTL6B, SDHD, PLEKHG1, CRACDL, CBLN1, KRTAP7-1, REST, CNTF, CPNE7, ATE1, SLC35A3, TXNL4A, ZKSCAN2, HTRA1, PHF20, FOXA2, RNASEH1, PSMD14, CHN2,
IVL, ASAH2, ARHGEF25, VARS1, CEP290, CRABP2, LIMS1, POU6F2, YY1, SLC39A4, CBX1, INTS5, RNF185, RAD54B, CNBP, HIBADH, PEX7, HRCT1, SLC25A23, ADGB, PKHD1L1, UBAC1, CARNMT1, INPP4A, IFT56,
OSCAR, IGF1, DNMT3B, NR3C1, FAM217B, CERS1, TOMM34, DFFA, SOX6, LGI3, DOCK10, PIBF1, HMGCL, CACNA1C, DSC2, BLTP2, TMEM255A, INSM1, F3, PRPF3, RPTN, KIF1B, ARL16, ATR, TRIM4,
AGBL2, MITF, CDAN1, FBXW8, MCUB, ZNF260, PDE12, SLC24A1, ZKSCAN4, SDS, SDC2, GRHPR, PMVK, PLEKHH1, FNDC10, MT-CO1, CCDC149, IRF4, MARCKSL1, KDM1A, ZNF12, TACSTD2, VPS25, STAP1, IRAK1BP1,
TRAJ18, LRR1, HMGN5, RNF214, PLA2G4C, RTBDN, RTP1, ETFRF1, CASKIN2, IGLJ2, PI16, GRAMD2B, FZD9, ZSCAN1, HBM, DOCK7, HOXB6, TAOK2, CNR2, MINAR1, ART1, WDR49, KCTD8, TOM1, RPL12,
FHIP2B, NPAS2, TCAF1, RHEB, DCAF6, CPSF4L, MROH1, RUNX2, ADAM19, TBR1, SCNN1A, CDCA7, FAM168A, SLC25A38, ZNF142, SLC9A7, ZNF318, GYPC, DCTN2, KCNN2, EPHA8, ZNF852, MYO3A, ARRDC1, CNBD1,
PRELID3B, SUCNR1, MTFMT, IRX1, PRKCE, CASP6, UBA7, PTCH1, DHODH, RDH16, NDST2, EMC1, B2M, SPEM2, ANTKMT, PLCE1, HEG1, DCD, FIBP, MAN1A2, RGS19, KIF3A, YIPF2, BUB1, CXCL16,
SELENOT, HPN, ARID4B, VWA3B, SCML1, ANKRD46, CHIT1, LCE6A, FBXO38, C16orf46, SPICE1, JAKMIP3, CAPRIN2, ID1, ZBTB12, SKP1, EEF2K, LRFN3, VAMP7, SPATC1L, TRIM24, IGLV6-57, GINS4, CD46, C16orf95,
TUT1, ENY2, MFGE8, TALDO1, BAMBI, C1GALT1, VIL1, MARCHF4, NSL1, LMO2, TCEA3, MTX3, IL17RC, MAN2A1, GALR1, SEC24D, ATP5F1C, UBAP2, LHFPL7, MYCBP2, MSLN, RSRP1, GTPBP10, KIF2B, PRLHR,
SERPINA4, TARBP2, KYAT3, SLC35D4, CAMTA1, CDC42EP1, CCR3, NDUFS8, SLC7A2, SPATA7, PC, ARRDC5, TNRC18, PBOV1, COMMD4, ERBB3, GDF9, CNN3, NADK, PSMD4, CBR4, WHAMM, TMEM151B, GRAMD1B, TRIM22,
TPX2, CCDC71, PACS2, HDHD2, RETNLB, ZNF430, TBC1D24, C11orf96, CRISPLD1, FKBP1A, TMEM167A, HIRA, RASGEF1C, ARL2, LGMN, CPNE4, IL9R, DCP1A, ADAT1, FGD4, UBAP2L, PAGE1, ZBTB5, NOMO2, PPM1K,
CCR7, EFHD2, MYO18B, NUDT13, TET2, DAB2IP, TMA7, SLC71A2, TMEM169, NEURL4, ZNF552, RNF6, KCNH3, CSTPP1, PHKG1, MDM2, FAM174B, QPRT, CDR2, ZMYND12, CLDN5, YTHDF3, ARPC2, SPRYD4, KANK4,
ADAMTS1, CMIP, WDR13, CWC27, ABITRAM, AGO3, ARHGAP11A, PTPRO, SAP130, TPMT, RAB3IP, NAA38, PCOLCE, IGLV3-10, TERB2, OCA2, ITM2A, KLF3, LRP6, GNL2, CSPG5, HLA-DMA, CHST10, SLC16A7, TRIM41,
DEPDC5, CATSPERD, RILP, TMEM71, PURG, GALP, TNFAIP1, LTBR, PGLYRP2, SCIMP, ALOX15, CD14, POLD3, TAAR6, FUOM, TIAM2, RPL23, MT1E, DHX16, NCBP2AS2, VPS37D, RPN2, SNX15, ZNF169, SERHL2,
GSG1L, RNASE3, B4GAT1, FANCD2OS, SUN2, KLK10, RPTOR, RNF182, ZNF232, DCBLD2, LARP7, SELENBP1, PKLR, MAGIX, CDCA7L, SLC5A7, PI4K2A, GTPBP4, CSNK1E, CHCHD7, INKA1, ZNF43, ZNF74, BANP, ARRDC4,
GNPDA2, GAS6, CPA3, OST4, RRP9, ERI3, B4GALNT1, PCCA, PRELID1, DYDC1, BNIP3, MMUT, GBF1, CDK10, GTSF1L, MAP3K8, INTS1, CCDC182, RBM15, DHRS7, NUTM2A, CAMKMT, FST, WDR54, SYNGR1,
DIABLO, ONECUT1, ADCY4, EVI2B, PODN, FKBP4, CTIF, KRTAP6-2, REPIN1, SMU1, PEMT, APEX2, AGTPBP1, ZIC4, TAP2, ARAP2, CLIC6, SPACA9, CAMSAP2, ALPK1, ZBTB1, DSCC1, SCAND3, USP6NL, TMCO4,
ZNF138, MESP1, COX20, EFNA3, ZNF570, CUL4B, SLC7A9, SHBG, LSM14A, TPH2, KIAA2012, NGFR, FCN3, TMEM128, ASGR2, PIK3R1, CPNE3, FAM131A, HOXB5, SCGB1A1, TREH, RBM28, TBC1D10C, DARS2, TPGS2,
DGCR6L, WNT6, SH3GL2, PTPRZ1, PRSS21, SH3GL1, SACK1D, FXYD1, SLURP1, KPNA3, RFK, CCDC13, HSPA8, BEST4, CMTR2, GRID2, PRRC2A, CHCHD2, RNF113A, UXS1, RAD54L2, CDH23, RELB, MTSS1, PLEKHH3,
ATG10, LIPG, FAM153B, VAMP5, HDGFL3, KLHL22, IRF9, GGA3, CSNK2B, NKRF, VSTM4, AP1M1, RAMAC, RESF1, BARX1, KLF16, UNC93A, IL13RA1, SEPTIN2, BORCS7, CCDC40, SIPA1L1, ATP6V0E2, UBE2I, DEUP1,
LRWD1, ZDHHC14, SLC26A9, IDNK, PHYHD1, ZC3H8, YAF2, TBC1D31, CIRBP, VHL, ZNF175, SLC7A11, DHX15, HIVEP2, C1QTNF9B, ACVR1B, GOLM1, PPP1R12B, CHI3L1, TRAV22, COPS6, OCIAD1, WDR87, BTRC, C1orf174,
TRIM9, TIGD4, UQCC1, SLC8B1, CCDC171, TMSB15B, POMZP3, TASL, CLCNKA, C2orf92, CCDC43, BCAS2, RXRB, PLPBP, IL23R, LCA5, FASTK, HEXB, MFN2, THNSL1, YARS2, ZYG11B, H2AC12, PLEK, FOLR2,
ZNF614, DUSP3, ZNF587B, ATL1, TFAM, AADACL3, PRB3, TRDV2, OTUD6B, ZNF266, PLEKHG4B, SPECC1, HS3ST5, OSGIN1, MEA1, SPSB4, SLC30A7, PPP2CA, SHANK2, NPAS1, CBFA2T3, PLEKHG7, EEF1A2, DNAJC9, CLMN,
DPY19L4, EFTUD2, TNNC2, CLTC, SLC25A37, GSPT2, MSMO1, TRAPPC2L, TBC1D1, PLEKHA7, ARG1, SERTAD4, NR1D2, PLA2G4A, LHX5, CYP19A1, CCNJL, DNAJB1, POLD2, FIG4, IFI16, THEM5, TNIK, TAMALIN, TBCCD1,
CAPRIN1, TRIM8, TLK1, RSPH6A, CELF5, ZNF346, MCMBP, GLCE, COL8A1, DDX24, CRLS1, PRSS23, SIGLEC8, ETFA, EXTL2, MYL10, ACP1, NUTF2, PLOD3, ZNF207, TSGA13, RASA3, YIPF1, ZSCAN10, PTPRB,
RNF111, ESRRB, RCHY1, ANAPC16, BACH1, UBE2E1, CD74, ZNF124, PACSIN1, CLEC4F, ARHGAP20, PLXNC1, RNF126, RFX6, NUDT16L1, PABPC1, FBXO6, TMEM186, RFX5, CGREF1, SIGLEC15, KRTAP20-4, DNAJC5B, RGS13, HERC5,
RGL2, KCTD21, COL1A1, SEPTIN11, NUDT15, ADAMDEC1, IFT74, NTRK1, TBX1, AADACL4, CCL15-CCL14, RAB12, ATP6V0D1, PCYOX1L, FBXL3, CDC26, RBM18, ZC3H7B, NIP7, LRRC37B, SLC2A10, SPTBN4, ANXA2R, WRNIP1, H2BC4,
TOMM40, MSL1, CDH17, GNS, RPS6KA1, DERL3, RNF170, ACAD11, LAP3, TMEM265, RFTN2, RADIL, CFAP251, KCNRG, CHMP7, OSMR, PLPPR2, LINC02961, FFAR2, IRF2BP1, CFAP298, SCD, HDAC2, PRNP, OSTM1,
BMP2, ST6GALNAC1, SNRNP27, AGA, MS4A7, CDK17, TMEM52B, GEMIN6, MON2, VPS13A, GDI1, ZFP64, RNF115, PARK7, PSAT1, TBX4, TMEM256-PLSCR3, CEP43, CD7, MT-ND1, CSDE1, MTRF1L, DSCR8, CSE1L, IGDCC4,
CRIPTO, PURB, IQCK, MARS1, GGT1, NKX6-3, LOC730098, ADGRE3, CILK1, PRRC2C, OR9Q1, KCNQ4, NIBAN2, BTD, SSR2, BMP8B, LURAP1L, SIRT5, ZC3H4, TRMT2A, ACBD3, HOMEZ, DGKG, SGTA, TEX36,
PIM3, CWC25, ZFAND6, PRDX6, CLDN25, HGSNAT, TNPO1, TADA3, DDX11, TNFRSF11A, UTP18, UGT3A2, ARPC4, COL4A4, PPP1R16A, HACD3, PPARG, DDX55, PCOLCE2, YPEL4, RPL23A, ATP23, LAMP5, ACCS, SMIM12,
AGTR1, PDCD6IP, ROPN1L, ST6GAL2, C1QTNF3, ATP13A3, DCK, ZNF644, GCKR, DCSTAMP, MEF2D, ORC1, RBM11, MARCHF10, TDH, OSBP2, RNASEK-C17orf49, GABARAPL2, FAM9C, SYT2, RGSL1, SEC13, C22orf23, PEX5, DHRS12,
TRMT5, KIAA1614, MTF2, EIF1AY, AQP1, ZNF45, EIF4A1, NAPEPLD, LEO1, ATG4D, GDAP1L1, SH2B2, ITFG2, SH2D6, KLHDC9, FHOD3, ILRUN, LCN8, PPARGC1A, E2F6, SS18L2, IL15, HTRA2, EID1, PLAAT3,
TBXAS1, NBEAL2, TCP1, SNX2, CBLN3, ORMDL2, MRPL43, HCST, NUP43, ZNF710, APH1B, CYB5R3, SLC66A3, ANKRD13A, SMPX, WAC, WNT7B, CD300LF, CLDN23, LEKR1, AK8, INPP5A, NRROS, BCKDHB, CDKN2D,
GRM4, LRRC28, SEPTIN1, DPY19L1, CFHR4, PRR5-ARHGAP8, FDFT1, CHMP4C, NCAM2, SYNRG, GCN1, UBE2D4, TNF, PDE9A, RIC1, ZNF766, BDKRB1, RAB3A, SLC40A1, MYNN, MOGS, GIMAP1-GIMAP5, ADORA3, TAB3, MIS18A,
ATP10D, STMP1, UBE2A, EML5, CHST15, GMFG, C20orf203, TREM1, SLCO6A1, IFT122, CCDC85C, ACTR3, USP48, SSH2, COA4, KMT2D, PCDH9, ZNF362, PEA15, CEACAM21, CLXN, CABP2, NPHP4, IFI27, CDKL5,
OR2C3, CRACR2B, ITIH1, HLA-DRB1, FBXO15, SMARCAL1, ATF6, PDXP, SLC17A8, RNPC3, SLC38A1, JUNB, KIF22, TMEM229B, CEMIP, SPIN2B, MPG, TMEM242, ATP2B3, CLEC16A, OPTC, IFITM2, FCMR, RPL28, ZBTB9,
CDC27, MTFR2, DCTN3, LRFN2, PSRC1, OGT, RBM42, SMYD5, ISM1, MOCOS, SALL4, GALNT4, ART3, SYPL1, CNTNAP2, ELOVL5, TNFRSF6B, ARB2A, PRDX3, DHCR24, DEFB129, TTLL12, OTUD5, HSD17B3, RPS12,
SDHAF2, MYOC, NPHP3, FARSA, SRP68, MYCBPAP, BDH1, GNAI1, MIMS1, TMEM255B, PRSS12, PYCR1, ATP5MC1, LNP1, MT-ND3, SH3BP4, PCGF3, GFM2, SWT1, DHRSX, ZNF10, MSRB2, FIGNL1, MUC1, UBTD1,
TMEM81, TTC33, EVI2A, BRSK2, SHLD2, THSD8, ACOT2, DLGAP4, SPON2, HDAC8, ZBTB42, UBE2Z, ZNF57, CLUH, ABTB1, POLR3G, PLEC, RPRM, ANKAR, PCK2, OPN3, GRHL1, TESPA1, TCFL5, SGMS2,
NCAPG2, RRAGA, TRIM59, SLC4A4, MCRIP1, KCNK5, SMIM14, SH3D19, CEP85L, PLA2G4D, COASY, TRIM74, CRY1, SHISAL2B, INHBA, KIAA1586, SELENOF, HECTD3, TMEM163, SLC35G2, UQCC6, NOXO1, ODF2, PDCD11, BOC,
KCNC3, JAKMIP1, ARAP1, ANKRD44, MTRNR2L4, ACACB, PLD3, CFD, AMPD3, S100B, ALG14, NIPAL1, PHLDA3, ZNF891, SLC23A3, SPACDR, TAF1D, ANKRD36B, AP1AR, KCNK1, PPM1F, USP2, CCNA2, PACSIN3, ACTR2,
CNTROB, P2RY11, SLC67A2, MTCH2, ASIP, CREBRF, AQP6, RO60, ABTB3, IL18BP, ANKRD13D, PJVK, CASP10, AIMP1, TAS1R1, SYDE1, MLIP, CAMK2N1, HNRNPUL2, TSPAN31, SCN2A, GYPB, KIAA0408, TEKT1, PON2,
ZPR1, METTL27, ALG9, PMPCB, CHST1, OXSR1, CAPN15, MPI, THOC5, FSIP1, RAB22A, ASPRV1, UBXN2A, EEF1AKMT4-ECE2, TRA2A, STAR, HOMER3, GYS1, CNKSR3, ZNF100, IL23A, MLC1, ARG2, ADAMTS6, AIP,
KRT38, ETS1, UBLCP1, C19orf44, SLC46A1, APOBEC3C, ACTR5, RFESD, SNAP25, C1orf52, TMEFF2, PPM1N, PVR, RNF8, FUT3, DUSP11, DIXDC1, KCNQ3, ZNF146, PCDH7, DYNC1I2, GPD1L, RNF138, METTL21A, XYLT1,
UBXN6, ORC2, INPPL1, CDK13, BAALC, ADGRB3, COL4A5, MTX2, HCN3, CDX2, DOCK11, DCTD, ZNF609, CCDC158, SRSF5, UBE2V1, P3H2, RPS14, SLC22A4, PRAP1, IFT25, PHKG2, OTC, NT5DC2, RNF128,
GPI, APBA2, NEB, CSH1, GXYLT2, CD5L, GBP5, LIN7A, LHFPL3, MRPS25, CFAP299, IFIH1, ARID5B, CR1L, HPRT1, SLC17A9, TYW5, SRXN1, RAPSN, ZFYVE16, NEMP1, LOC102724159, SLMAP, PFN1, POLR3GL,
PARN, TSC22D2, CHURC1, TIMM29, APEX1, ANGPT1, CLIC5, DCP2, BMP2K, GABRA5, DDX60L, COPE, NCAM1, STK31, NDUFAF8, ZCCHC24, ESRP2, ZC2HC1C, RDX, CIMAP1B, GLIPR1, FOSL2, IFT20, UPK1A, C1orf122,
POLK, CHAC1, DRG1, ROBO3, GAREM2, DNAAF4, SYTL1, CLUL1, VTA1, OGDHL, MAP3K10, CLK2, BAZ1A, PTPRG, UCN2, UFSP1, CNTLN, EVA1B, C12orf43, PCDHB9, NEIL3, CALHM5, SLC35C1, ZNF480, SACK1C,
TAFA2, RUVBL2, KCNE1, PRKCSH, PRPF19, GIMAP1, AFP, PRELID3A, DNTTIP2, FLOT2, SAR1A, ZBTB6, IL31RA, PGK1, ZNF697, FRK, WDR37, PKHD1, CEP112, NDUFAF5, CHRNA9, CYTIP, NDUFAF1, CD96, IFT80,
RPL27A, GLI4, MATK, DHPS, AIG1, SCN8A, DHRS3, ARL6IP4, NSMAF, DOP1B, ASB6, MRI1, ANXA6, FCSK, SPI1, APOL4, CD300LB, GLYATL2, ZNF398, RASD1, ZWINT, LGALSL, CELA3B, SPDEF, PSMB10,
TNFSF15, LDB3, CD244, NUDT4B, CD164, KALRN, CPXM1, CFI, LARGE2, EPHA6, CATSPER1, SPP1, TEF, INTS13, WDR44, PRAM1, RPL22, PIGS, RHOBTB1, GINS2, AACS, DHX36, PSENEN, OPLAH, PRUNE1,
PTPRS, SLC27A4, RIMOC1, NPAT, LCLAT1, ACO2, TCP11L1, SNAI3, STRIP1, PDE3B, PLPP1, GUCA1A, PRND, TENT4B, ACO1, RAB4B, DPT, ZNF705A, CASQ2, DPM3, COPA, JDP2, NBPF3, RIMKLB, TM9SF4,
NLRX1, CHMP2A, ABRAXAS1, CARD11, SLC11A1, ARV1, NCBP2L, DSG2, FUCA1, FECH, MAP2K7, NAA35, IP6K2, DUS4L, NUCLEOLIN, CD180, PTPDC1, CCN4, MUS81, MRTFB, RTN3, PDE6C, PPP1R35, EFCAB6, CYB5B,
ZNF573, SLC35D1, CYP4F12, ACOX3, NENF, IQGAP3, SIGLEC10, CCDC77, MYO5C, ASTN1, MEGF6, ATXN7L2, FMO5, RNF152, TUBB2B, DOCK3, EIF3I, ZDHHC13, GBP3, TRBV17, RAPGEFL1, KCTD18, ABHD10, ELK1, MDH1B,
HTT, MORN1, CCDC117, ZNF438, OXCT1, SEC24C, ADGRL2, CSN2, TRAJ26, LIAS, CRAMP1, GATAD2A, ABT1, TRMT1, SULT1A1, RAB3GAP1, FGF19, DYNC1H1, WEE1, CEP15, BYSL, PNPLA3, UGDH, DNAJA1, LRRC57,
ZSCAN22, SLC39A3, SURF4, SLAIN1, PELI2, MRPS14, NOTUM, BBS4, NRXN3, EIF3J, PYDC2, KIAA1191, HOXA1, RAB5IF, AZGP1, SRP14, ZFYVE21, SYCP2, PCNX3, APOC3, SELE, PKD1L2, IGSF1, AQP10, HSP90B1,
ATOH8, CRACD, PLAC8, SLC30A1, PRPSAP2, TMEM177, POC1B, MEX3C, MRAP, MRPL4, SNAP23, B3GLCT, NTF3, VAMP4, LHFPL5, EMB, ZNF641, PPP4R3C, KRTAP12-3, HOXC10, TIGAR, VPS37C, MYOM3, DNA2, RHOV,
TMEM82, ITPKC, TSPAN10, CLNS1A, B4GALNT3, NOL12, ANKRD13C, RNF24, AKIRIN2, SBK2, ADISSP, RAPGEF1, LIG1, CEP55, CIART, GPSM2, CARD10, TEX264, MFAP4, PNMA8A, PIK3C3, SKIL, SLC2A8, SMIM23, TMC4,
DDX51, OAS2, LGALS7, PPP3CC, INA, REG4, ATP5ME, SELL, MMP8, CRCT1, FAM185A, NSMCE3, PYGO1, URAD, TMEM171, PLEKHJ1, CDH1, ACHE, AMN, KATNIP, NEK2, PADI4, NOP14, ITFG1, RAB26,
KRR1, TMX4, CFAP90, FPR2, HROB, EZH2, DHRS9, ULBP2, FRS3, ZNF589, SRPX2, NUP133, TGFB2, RBPMS2, PTPN5, CIAO2A, POM121C, PALMD, EHF, SLC4A8, WFDC10B, OGFOD1, ODC1, NFIL3, CEP97,
DEFB1, EGFLAM, CPEB4, FKSG59, CD300A, PIP4K2A, GGNBP2, APOF, ADAT2, NEUROG3, PUS3, DNAJC21, NCK2, MED10, TEC, COL5A2, BAIAP3, FAM131B, MASTL, ENGASE, TLR8, DCDC2C, ZMYND8, SAMD4A, PLCXD3,
KIAA1549, PPP3R1, SLC25A16, SPATA6, GAP43, ZNHIT1, CYP2U1, ANKMY2, OR5A2, MT1G, MKRN2OS, NKX3-1, LSP1, HIF1AN, PXDNL, MINK1, ZC3H15, TMEFF1, PEX10, ATP9A, RACK1, FAM161A, CLK4, NSDHL, CCNL1,
ZNF71, IPO13, WRN, SPAG16, SLC9A6, SRP72, TRIM32, APEH, RBM5, PRKRIP1, COL21A1, FER, SNRNP200, CHEK2, TM7SF3, NDUFB10, TMTC4, ZNF708, HS3ST4, CYP2J2, KREMEN1, CLN5, ARPC4-TTLL3, EXOSC3, MTERF3,
RRS1, COLGALT1, DNAL4, ISLR2, PDGFRL, NDUFAF3, CCDC146, FBXO45, METAP1, IAH1, RHPN1, ENOX1, NBPF9, SLC35H1, CDCA5, FGG, MT-ND4L, CIMIP2B, KBTBD4, CMTM8, RBM6, KRT12, ENDOD1, TRPC7, SAYSD1,
MRPL9, ZNF251, PROKR2, ABI3, FZD10, RAB34, AK3, TPST2, MTHFR, UBE2S, CAMP, USP17L23, QTMAN, TTF2, CDKL3, APMAP, NKPD1, TTC3, SENP7, PRR16, CYB5R5, CDCA8, PSMA2, P2RX2, SLC18A2,
ITGAL, SLC16A4, ZNF772, SSC5D, MUC3A, ASAH2B, LMTK3, RAD51AP1, PKP3, CENPS, COQ5, DLG3, GPR132, WIF1, DERL1, TMEM217, ONECUT3, AGAP1, SWI5, SPATA9, SMS, TSPAN18, LCN15, HSPG2, ADAMTS3,
SGMS1, SYNPO, SLC35G4, MT-CO3, CHSY1, TAF1C, TMEM245, CAMK1D, TOB2, ZNF599, IRF1, CRLF3, ZNF470, TSLIG1, DTHD1, ZNF304, INPP5D, LRRC75B, TTYH2, PCYOX1, EXOC4, TMCC2, OFCC1, DUSP5, METTL9,
LSM3, PARL, IRAK3, SUV39H1, ITGB5, ARPC5L, DNAJC2, BAZ1B, FCHSD1, CDK6, KCNK2, IGHV3-11, BTNL8, FOXK1, SLC28A1, RFX4, TREML1, GNG10, STK17A, NHSL2, SUOX, JPH2, RTN4RL2, ZNF669, CRISPLD2,
LUZP2, RAB5A, KCNC2, SLC22A9, CTRB1, EMD, ALPL, LYZL1, THEM6, SERPINA9, MOXD1, ISOC2, OGA, MKRN2, CLCN5, TOP3A, CPVL, SLC25A20, CAMK4, DZANK1, BDH2, TENM1, PARP12, PAQR7, RBPMS,
IGF2, RTL3, MED13, TERF2, BCL6, STEAP2, CD59, STK11IP, EIF4E2, NISCH, CEP76, KIFC1, SNF8, TRIM31, PCNP, GIPC3, KRABD2, M1AP, DDR2, LCT, PTGIR, CTSC, TVP23C, NUMBL, EAPP,
AJUBA, TBX3, TTLL9, R3HCC1, WDFY2, SNRPG, OXA1L, MAD2L1, SCG2, DEAF1, CYTL1, DHX58, HOXB1, MYO9B, ABRAXAS2, RGMB, BGLAP, ANKRD13C-DT, ZNF792, CDK14, SIN3B, CXCR2, TBX15, SOS2, ZSCAN4,
HPS3, ITGAV, NDC80, ATG12, HEXIM2, ZNF14, ADCY3, NR2F6, PAM, SKA1, PIM2, RAP1A, DCAKD, RDH10, SELENOS, FREM1, CSNK1G2, VTI1B, KIF16B, LMO7, DCST1, GLOD4, TOP6BL, GMPPA, ENTPD1,
CHD9, TLCD3B, PLD2, CSF3, NEO1, ASCC1, CLDN24, WDR70, RPS10, TM6SF1, C3orf22, DNAJC12, PSG1, IFNL3, ALDH16A1, RPL41, GPR162, DVL2, GNG2, ZBTB43, PIGQ, ACBD7, DNAI4, GTF2H1, FLACC1,
ASXL1, TLR4, TSPYL2, DCPS, STK38, IKBIP, RUVBL1, COG7, HYAL3, ZFAND3, MST1, TESK1, DCUN1D5, VSIG8, M6PR, SGCB, AHCY, NEDD4L, NAGK, N4BP3, P2RY6, ARL11, UBE4B, AXL, SPEF2,
PDHB, PARP11, CPAP, ZNF277, DYNLRB2, TARM1, EDN1, XBP1, MMP2, MEX3D, LLGL2, CIAPIN1, CCNT1, SPHK1, PCNX4, CDO1, CXCL9, APOBEC3F, LENG8, ZNF519, CYB5A, YTHDC2, EXOSC8, ZNF878, TBCA,
IGF2BP1, HCRT, SIGLEC1, VCF2, PLXNB2, DISC1, DONSON, VAMP8, ARMC2, CCL23, PLCB2, MPPED2, GPR39, SIPA1L3, SEMA4B, DRAM1, NPLOC4, CRBN, LIN37, HOXA6, BCAS1, FASTKD1, HSPH1, BSDC1, ELFN2,
CENPU, BRI3BP, APIP, OGFR, C1orf21, RASSF1, BSCL2, KITLG, SLC12A6, LYSMD4, SAG, FKTN, COPG1, RAB14, VPS28, CABS1, RAET1G, ASCC3, BBX, SDHAF4, CSTF3, AGBL1, NUMA1, SNX18, PRPSAP1,
CLCC1, SLC17A2, CMTR1, FETUB, PRMT2IP, SMYD4, CCDC137, PRPH, PCSK2, CYP17A1, IL6, KLRC4-KLRK1, MRPL38, CTTNBP2NL, DPY19L3, TERT, CA2, SCP2, RAG1, DOT1L, CD63, CCDC18, CACNA2D3, IGFL2, LIFR,
MACROD1, WDR31, MCL1, SDR42E1, SLC16A5, GLTPD2, CCDC170, PGGT1B, ATP5MK, CNNM1, UQCRH, FAR2, THNSL2, AKNA, IL18RAP, WDR18, LRIG3, NFXL1, B4GALT5, TATDN3, PHKA1, CHRNA6, SCYGR10, KIF14, PTPN2,
TMEM185B, TACR2, TUBB, RBAK, BTBD2, C2orf69, ECI2, POP5, TPH1, IL34, CLSTN2, PRKAR1A, MTF1, CLDN14, ZAN, ZNF200, NIPSNAP1, TAF9, GPAA1, KCTD2, SNRNP70, GABRB2, RELCH, CIBAR1, GOLGA4,
GUCY2D, MYO15B, HES4, PLAAT4, DYNLT4, AMMECR1, INF2, ERLN, GPS2, DYNLT2B, ADGRF1, ACOT11, EPB41L2, ZNF654, NANOS3, IGHV7-81, ATG9A, ZCCHC2, TWF1, KRT78, C16orf54, TRIP12, CFAP68, ECRG4, LY75,
CPM, PSMC6, ELAVL4, IFT43, SAT1, KCNIP3, CFAP57, MIMS2, TAT, PLEKHG3, OTUD7B, PLAU, IQCN, ACSF3, LY86, LRIG2, PABPC4L, TGIF2-RAB5IF, MS4A3, SEZ6L2, B3GNT2, SPIB, SPATA3, FAM187A, SEC14L6,
CD81, IRX3, SEMG1, CAVIN2, SHKBP1, RECQL, EMC6, GFM1, UGT2B10, WNT5B, KIAA1958, PAF1, SPATA4, HSBP1L1, ILK, PXYLP1, LHX2, CCDC85A, SPDYC, SIRT1, CNOT12, HDC, ZNF839, NOVA1, GSDMC,
GPATCH3, AMZ1, TMEM97, SPATA45, LONP1, ADGRG5, PUS10, ALG6, PDK4, THUMPD1, CIP2A, BDKRB2, CPOX, HSF2, CFDP1, TMEM114, DHX40, TMEM123, C6orf136, MAP3K11, MLLT1, WDR97, ZNF321P, NUDCD3, NTM,
CDK5RAP3, TRMO, ABRACL, SLFN12, AKR7L, PGAM2, SP110, TMED10, DLGAP2, CHRNA2, MCU, UBQLN4, NDUFB11, MCF2L, CTXN2, POLR2L, PSPC1, MGST3, ARHGEF40, POP7, SLC2A11, BICC1, COG8, RILPL1, IL4,
AGBL3, MYADM, NDUFA12, MTG1, NMBR, SNX3, TICRR, CNOT10, PKIG, CHEK1, FOXP1, UCMA, SUMO2, VAPA, INTS14, TRMT13, NOMO3, MRPS9, FGF12, SAA4, HNRNPK, ECH1, RBMXL1, CYP3A7, MTCP1,
MTRNR2L1, KSR2, BET1, DMRT1, HSPA1L, TF, THBS2, MORN5, INTS11, SLC9A5, C1orf141, B3GAT2, SLC4A2, BMS1, ZNF768, NECAP2, SH2D3C, AUH, SLFN13, ARHGAP35, SRD5A3, ALPK2, FZR1, PLSCR2, DAB1,
MYMX, OVOL1, PLEKHG5, RBM3, LRPAP1, SOCS5, VWF, TMEM204, ADRB2, ONECUT2, CHM, RSPH9, LIG4, FOXO4, LRP3, CACNA1G, IDH3G, ADAMTSL3, PRKD3, DPEP1, CLYBL, APOA1, EPB41L3, GLMN, GCM1,
TRAJ53, RIGI, NFASC, PIEZO1, SGO2, SLC12A1, GDF3, VPS13D, ASAP1, GRHL3, SFXN4, RABEPK, ZNF141, PGBD4, POLR1C, AKAP7, BARX2, C11orf24, CNOT8, MREG, POLR2D, KRT73, RHOF, HIKESHI, CYTH1,
ART4, ZNF607, PBRM1, GNAO1, LPAR1, SPAG8, FAM162A, ZNF33B, GNA13, YKT6, NLGN4Y, MLH3, TAF7L, APOA5, LRIF1, ITPRIPL1, LACTBL1, LMAN2, MAP7D1, UBR3, CLK3, UROC1, DMXL1, CIMAP1C, NPS,
REXO2, TBCK, ACTBL2, ADCK5, NCR3LG1, DCLRE1B, NIPA2, SLC9A1, CNRIP1, PROK1, CAVIN4, ACTMAP, RREB1, TSLIG3A, CCDC186, SLC12A5, ATP13A1, CALN1, DNM3, SMG1, GPR160, ATP8B1, DMRTA2, SYNDIG1, PHF11,
ERO1A, CDH16, TMEM220, RNF145, PYGO2, CUL5, TMEM181, FBXO25, DAPK2, RNASE6, ZNF648, TMEM165, VPS13B, IGKC, CALHM1, AZU1, STAT5B, MZT2A, IFNAR2, CSTF2T, TBC1D9B, DDIT4L, IPPK, SDHAF3, PPP2R1B,
SIK3, RAD1, MASP2, IPO7, ZNF658, BRD10, INCENP, BPNT2, LAMC2, CCDC78, MYRIP, SUMO3, KIF3B, MELK, RNF168, MAGED1, FOXJ2, SCN2B, TRAJ31, IGFLR1, CA4, PPP1R16B, P2RX4, HSPA6, GALNT12,
DOK3, RAD21L1, MX1, SCGN, POMT2, SIX5, SLC6A1, GFOD2, POLR1E, NT5C3A, OLIG1, TTC34, SCG3, ZNF319, UGGT1, PLEKHG2, CMC2, GNG4, ACSS3, MAF, EPRS1, PPFIBP1, NUP50, SLC25A42, CHIC2,
CCDC134, ANKH, ABR, HOPX, PPIL6, FAU, ZNF529, TESC, SLC24A5, TMEM263, AADACL2, GTF3C1, PARS2, RNF150, TRAPPC3L, PPP1R10, ATP5PF, RAPGEF5, KIFC2, FBXO22, SLC7A5, FAM81A, IL17B, WSCD1, GPRASP1,
MINDY1, CPT2, SPATA17, IL6R, ZNF506, IHO1, MTRF1, PAQR8, MYRF, HMBOX1, NCAPH2, DNAJC4, SULT2A1, NDUFV2, HIBCH, RICTOR, RAD9B, COX14, CFHR2, SSUH2, VPS11, GAS2L1, NPIPA1, PRR5L, SYNPO2,
RNF10, MED22, ARHGEF37, PATJ, LGALS12, DAZAP2, SCRT1, ZSCAN2, HSPA4, GJB2, TBC1D16, SLC16A6, HARS2, UGT2B7, C11orf21, CASP2, TYK2, IQSEC3, CCL13, ANXA10, SP8, SDK2, MIPEP, TST, TMEM117,
WNT10B, RPS9, SLC38A9, NAB2, ZNF771, SMYD1, PHF12, TMEM53, MAPK11, VPS39, IL2RA, SCLY, MCM3, KDM5D, RARRES1, RALYL, FOXO3, DRC3, UNC5C, C2orf42, ZCCHC14, GALNT1, GRINA, UNC79, SLC45A2,
PNKD, NAGPA, LPCAT2, CPLX1, QRFPR, HMGCS2, ADD2, SKIC2, WASHC2A, CEACAM7, CA10, ARIH1, TMEM33, NDRG3, NAA30, ATP8A2, PTK2, LRRC8A, MAP6, EPPIN, EXOC3L2, SLCO3A1, CCDC93, GNB5, PDPR,
SPINDOC, BSPRY, TCF23, CIROP, AKR1C4, BTF3, CHST14, VAV3, COL4A1, POP1, CPEB1, EPN2, INTS12, GDPD1, PNN, RABGGTB, TAF1B, KCNJ3, CEP57, DENND11, SEC62, SNX9, GDNF, PI15, BICD1,
FRAT1, PIGA, MGMT, TBC1D22B, FNDC11, LINGO1, HYPK, MRPL15, ERCC1, SAXO4, TMEM144, GATA3, RALB, SERTAD2, SLBP, SIM2, MAP2K5, KCNMB3, PDZD8, MEX3B, E2F4, ZBTB26, MRGPRF, CARD9, CD22,
ACKR5, CFAP418, TUBE1, MAST2, NDC1, UQCR11, MYBPC3, CLNK, PAN2, ORAI2, SPP2, GSDMD, CETN3, XPOT, FABP6, SAMD3, PDCD2L, RFC2, PTBP2, PA2G4, HEPACAM, CDCP2, FNDC7, PTPRK, FAM86B1,
DTD1, TRIM6-TRIM34, MAPKAPK5, ST20, HNRNPA1L2, SAMD4B, ESYT1, METTL3, SNX11, MT-ND6, RIPOR3, ZDHHC9, JMJD4, VAMP2, RCBTB2, ADAM8, SHROOM4, LMAN1L, LBH, CEP170B, PHLPP1, NOL10, RPH3A, MKKS, SMKR1,
SUSD6, ZNF625-ZNF20, KHDRBS1, UBE2V2, ZNF488, SPC25, ST6GALNAC5, PSMA6, UBE3A, ABCD2, SPR, LDHD, PRCC, SECISBP2L, VMA12, FHAD1, MISFA, C14orf132, FBXL9P, RBM10, WDR17, SLC75A1, PTAFR, NODAL, FCGR3B,
DMTF1, SPTBN5, LEP, TMEM69, TCF20, DGLUCY, RHOB, GFUS, PRM3, PLAUR, IBTK, LDLRAD1, NDUFA10, RSL24D1, PPP2R2A, TXNIP, CST9L, PRRT4, CLSTN3, ANGPTL2, TIMM8B, ATG16L2, PPFIA1, IL10RA, MTMR2,
ZNF615, EGR2, ANKHD1, GRN, PFN2, ECI1, TSPAN5, WSCD2, TBL1X, GABRR3, IGLV8-61, MBTPS2, C5orf52, DNAL1, MMRN2, SMIM30, C2orf80, RGS9, PNLDC1, WWP2, POFUT1, CEACAM4, PIERCE2, ZBTB35, MAP3K13,
TMEM17, LRRC43, CCDC169, MICU3, CBY2, PIK3C2B, IL33R, CAVIN1, AQP5, GMCL1, GGT5, SNED1, HLA-A, EPHA3, TNFRSF13C, ZP3, CNGA3, ILDR2, PCSK6, OR8J3, BTC, CPO, RHOBTB3, ITGA3, ADSL,
TSKU, SLC35B3, PNPLA4, ZBBX, NRDE2, KY, CLCN2, SHROOM2, ARL8A, TM9SF2, VPS53, DSE, ARGLU1, TRIM65, MOV10L1, EIPR1, ZHX2, GABRG3, GRIPAP1, ANAPC7, DDR1, TRIP10, ZFP2, DYNC2I2, OSBPL2,
TEX29, SIRAL1, FAM193B, RPS18, STAU2, KLHL20, NMRK2, RETN, IZUMO1, MBLAC2, ELMO3, CDKN3, TMEM167B, UROS, BCOR, SLC46A2, ZNF649, RGCC, C1orf115, SYT16, EVL, NUP210L, NDUFB7, ABCD3, PTPRH,
COX18, ALOX15B, PEAK3, PTPRE, PSMD8, JAK1, SIX1, PCM1, TM4SF1, ARHGAP24, PLEKHA5, ADAMTSL4, ETF1, CD8A, RTN1, PKNOX2, SALL1, ERBB2, BCL10, EHD3, APOBEC3H, FITM1, RGS22, KDM4B, RNASEH2A,
CA14, KIAA0930, TMC1, ANKRD30A, TEX44, TMEM120B, PCGF5, MRPS24, UNC5CL, ZNF235, SLC1A4, FEM1C, SCGB2A2, CALCB, SPRY1, TFE3, UBA5, PHACTR4, ZSCAN32, TRNT1, COX7A2, FOXA3, SLC6A13, EPHB6, ETFDH,
PPP2R3C, DISP2, MEIS1, CDKN1A, C12orf60, SPMIP6, LILRA4, ATP13A2, AKT1S1, BOLA3, ARL14EP, FZD6, GIMAP4, PLEKHO2, ZGLP1, DUSP23, CEP89, DCAF10, GHR, GRIK1, RAB33B, TYRP1, WDR74, HDDC2, ATP6AP2,
PPP1R12C, CTDSPL, KIF9, KCNK10, ALOXE3, OLIG2, ZC3H12A, IFI27L1

Transcription factor: CEBPA (CCAAT enhancer binding protein alpha)
